# abnormally posterioralized embryo

Organism: Xenopus laevis
Source: Xenbase phenotype annotations

Abnormal(ly) posteriorized of embryo (Temporary definition).

Genes whose perturbation gives this phenotype (6):
- rdh10.L (retinol dehydrogenase 10 L homeolog): morpholino injection PMID:22291023
- rdh10.S (retinol dehydrogenase 10 S homeolog): morpholino injection PMID:22291023
- sdr16c5.L (short chain dehydrogenase/reductase family 16C member 5 L homeolog): morpholino injection PMID:22291023
- sia1.L (siamois homeodomain 1 L homeolog): morpholino injection PMID:21215263
- wnt8b.L (Wnt family member 8B L homeolog): mRNA injection PMID:9188756
- wnt8b.S (Wnt family member 8B S homeolog): mRNA injection PMID:9188756

Identifier: XPO:0115385
